TE159T
Homo sapiens, Harmonizome dataset CCLE Cell Line Gene CNV Profiles

disease: rhabdomyosarcoma (Cell Line Ontology, CLO_0009292)

Set type: cell line
Association: gene-cell line associations by copy number variation of gene across cell lines
Measurement: copy number variation by microarray

High copy number (20):
- LOC652276 (potassium channel tetramerization domain containing 5 pseudogene)
- FLJ42627 (uncharacterized LOC645644)
- SNORD115-3 (small nucleolar RNA, C/D box 115-3)
- SNORD115-4 (small nucleolar RNA, C/D box 115-4)
- SNORD115-6 (small nucleolar RNA, C/D box 115-6)
- SNORD115-7 (small nucleolar RNA, C/D box 115-7)
- SNORD115-8 (small nucleolar RNA, C/D box 115-8)
- SNORD115-11 (small nucleolar RNA, C/D box 115-11)
- SNORD115-29 (small nucleolar RNA, C/D box 115-29)
- SNORD115-36 (small nucleolar RNA, C/D box 115-36)
- SNORD115-43 (small nucleolar RNA, C/D box 115-43)
- SNORD115-10 (small nucleolar RNA, C/D box 115-10)
- SNORD115-5 (small nucleolar RNA, C/D box 115-5)
- SNORD115-12 (small nucleolar RNA, C/D box 115-12)
- SNORD115-9 (small nucleolar RNA, C/D box 115-9)
- SNORD109A (small nucleolar RNA, C/D box 109A)
- SNORD109B (small nucleolar RNA, C/D box 109B)
- KCTD5 (potassium channel tetramerization domain containing 5)
- ERVK13-1 (endogenous retrovirus group K13 member 1)
- PRSS46P (serine protease 46, pseudogene)

Low copy number (25):
ACP6, CHN2, KIF2A, LAMA2, GARIN1B, DAOA-AS1, DAOA, PUS7, ZNF521, NAT8, FBXO16, S100A9, MECOM, NBPF11, MPG, ALMS1P1, LINC01558, RHBDF1, OPCML, TNR, PGR, IMPA2, RGS6, LILRB3, LILRA6
